Regulator: Rcor2 (REST corepressor 2)
Species: Mus musculus
Database: RegNetwork

Targets (4):
Ctr9, Gfi1b, Pou5f1, Tal1
